negative regulation of transmembrane receptor protein serine/threonine kinase signaling pathway (GO:0090101)
Drosophila melanogaster, FlyEnrichr library GO Biological Process 2018

Set type: genes annotated to a Gene Ontology biological process

Genes (24):
Acsl, brk, CG10459, cmpy, Cul2, Dad, Dd, Fs, fu, fuss, hiw, Irk2, Lpin, MAN1, piwi, sax, scaf, Smurf, Snoo, sog, spartin, spict, spin, Ube3a
